# myopia

Organism: Mus musculus
Source: Mouse Genome Informatics, Mammalian Phenotype annotations of single-gene genotypes

optical condition in which only rays from a finite distance from the eye focus on the retina

Genes whose perturbation gives this phenotype (2):
- Slitrk6 (SLIT and NTRK-like family, member 6): Slitrk6<tm1.1Jaru>/Slitrk6<tm1.1Jaru> PMID:23543054
- Adora2a (adenosine A2a receptor): Adora2a<tm1Jfc>/Adora2a<tm1Jfc> PMID:20484596

Identifier: MP:0003100
Synonyms: near sight; nearsightedness; short sight; shortsightedness
Parent terms: is a abnormal vision
